Organism: Mus musculus
Source: Gene Ontology annotations
Aspect: biological process
Evidence codes: IBA biological aspect of ancestor; IDA direct assay; IEA electronic annotation; IGI genetic interaction; IMP mutant phenotype; ISO sequence orthology; ISS sequence or structural similarity

Genes annotated directly (13):
- Bag2 (BCL2-associated athanogene 2): involved in, IGI with UniProtKB:P10636 (has input Mapt; has input phosphoprotein; occurs in hippocampal neuron) PMID:19228967
- Dab2ip (disabled 2 interacting protein): involved in, ISS; IEA; ISO
- Ddrgk1 (DDRGK domain containing 1): involved in, ISS; IEA; ISO
- Ecscr (endothelial cell surface expressed chemotaxis and apoptosis regulator): acts upstream of or within, ISO PMID:19416853 | involved in, IBA
- Fbxw7 (F-box and WD-40 domain protein 7): involved in, IMP (occurs in primary neuron (sensu Teleostei); occurs in brain; has input Mcl1) PMID:23858059; IEA; ISO
- Fmr1 (fragile X messenger ribonucleoprotein 1): involved in, IDA PMID:24709664
- Kcne2 (potassium voltage-gated channel, Isk-related subfamily, gene 2): involved in, ISO
- Nupr1 (nuclear protein transcription regulator 1): involved in, ISS; IEA; ISO
- Oaz1 (ornithine decarboxylase antizyme 1): involved in, ISO
- Rnf40 (ring finger protein 40): involved in, ISO
- Tmtc3 (transmembrane and tetratricopeptide repeat containing 3): involved in, ISS; ISO
- Trem2 (triggering receptor expressed on myeloid cells 2): involved in, IMP (occurs in microglial cell; has input ComplexPortal:CPX-1139) PMID:29518356
- Xbp1 (X-box binding protein 1): acts upstream of or within, IDA PMID:21317886

Genes annotated directly: involved in, IEA; ISO (4):
Neurl3, Prkn, Ppef1, Osbpl7

Further genes annotated to more specific terms (96):
- Akt1 (Akt serine/threonine kinase 1)
- Atg7 (autophagy related 7)
- Atxn3 (ataxin 3)
- Aurka (aurora kinase A)
- Axin1 (axin 1)
- Axin2 (axin 2)
- Bag6 (BCL2-associated athanogene 6)
- Bbs7 (Bardet-Biedl syndrome 7)
- Bcap31 (B cell receptor associated protein 31)
- Cav1 (caveolin 1, caveolae protein)
- Cbfa2t3 (CBFA2/RUNX1 translocation partner 3)
- Ccdc6 (coiled-coil domain containing 6)
- Cdc20 (cell division cycle 20)
- Cdc20b (cell division cycle 20B)
- Chfr (checkpoint with forkhead and ring finger domains)
- Clu (clusterin)
- Cop1 (COP1, E3 ubiquitin ligase)
- Csnk1a1 (casein kinase 1, alpha 1)
- Csnk1d (casein kinase 1, delta)
- Csnk1e (casein kinase 1, epsilon)
- Dab2 (disabled 2, mitogen-responsive phosphoprotein)
- Dda1 (DET1 and DDB1 associated 1)
- Det1 (DET1 partner of COP1 E3 ubiquitin ligase)
- Dnajb2 (DnaJ heat shock protein family (Hsp40) member B2)
- Dvl1 (dishevelled segment polarity protein 1)
- Fbxo22 (F-box protein 22)
- Fbxw8 (F-box and WD-40 domain protein 8)
- Fzr1 (fizzy and cell division cycle 20 related 1)
- Gabarap (gamma-aminobutyric acid receptor associated protein)
- Gba1 (glucosylceramidase beta 1)
- Gclc (glutamate-cysteine ligase, catalytic subunit)
- Gsk3a (glycogen synthase kinase 3 alpha)
- Gsk3b (glycogen synthase kinase 3 beta)
- Hamp (hepcidin antimicrobial peptide)
- Hamp2 (hepcidin antimicrobial peptide 2)
- Herpud1 (homocysteine-inducible, endoplasmic reticulum stress-inducible, ubiquitin-like domain member 1)
- Hspa1a (heat shock protein family A (Hsp70) member 1A)
- Hspa1b (heat shock protein family A (Hsp70) member 1B)
- Hspbp1 (HSPA (heat shock 70kDa) binding protein, cytoplasmic cochaperone 1)
- Il33 (interleukin 33)
- Klhl40 (kelch-like 40)
- Lrrk2 (leucine-rich repeat kinase 2)
- Mapk8 (mitogen-activated protein kinase 8)
- Mapk9 (mitogen-activated protein kinase 9)
- Mdm2 (MDM2 proto-oncogene)
- Mtor (mechanistic target of rapamycin kinase)
- Nkd2 (naked cuticle 2)
- Nop53 (NOP53 ribosome biogenesis factor)
- Nub1 (negative regulator of ubiquitin-like proteins 1)
- Pabir1 (PP2A A alpha (PPP2R1A) and B55A (PPP2R2A) interacting phosphatase regulator 1)
- Pabir2 (PABIR family member 2)
- Paqr3 (progestin and adipoQ receptor family member III)
- Pias1 (protein inhibitor of activated STAT 1)
- Plk1 (polo like kinase 1)
- Plk2 (polo like kinase 2)
- Plk3 (polo like kinase 3)
- Prickle1 (prickle planar cell polarity protein 1)
- Psen1 (presenilin 1)
- Psen2 (presenilin 2)
- Psmd10 (proteasome (prosome, macropain) 26S subunit, non-ATPase, 10)
- Rack1 (receptor for activated C kinase 1)
- Rad23a (RAD23 homolog A, nucleotide excision repair protein)
- Rbx1 (ring-box 1)
- Rchy1 (ring finger and CHY zinc finger domain containing 1)
- Rnf180 (ring finger protein 180)
- Rnf185 (ring finger protein 185)
- Rnft1 (ring finger protein, transmembrane 1)
- Rnft2 (ring finger protein, transmembrane 2)
- Set (SET nuclear proto-oncogene)
- Sgta (small glutamine-rich tetratricopeptide repeat (TPR)-containing, alpha)
- Sh3rf2 (SH3 domain containing ring finger 2)
- Sik2 (salt inducible kinase 2)
- Sirt1 (sirtuin 1)
- Sirt2 (sirtuin 2)
- Sirt6 (sirtuin 6)
- Socs4 (suppressor of cytokine signaling 4)
- Socs5 (suppressor of cytokine signaling 5)
- Stub1 (STIP1 homology and U-Box containing protein 1)
- Sumo1 (small ubiquitin-like modifier 1)
- Sumo2 (small ubiquitin-like modifier 2)
- Tmem259 (transmembrane protein 259)
- Tmem67 (transmembrane protein 67)
- Tmx1 (thioredoxin-related transmembrane protein 1)
- Trf (transferrin)
- Trib1 (tribbles pseudokinase 1)
- Trib2 (tribbles pseudokinase 2)
- Trib3 (tribbles pseudokinase 3)
- Ube2v2 (ubiquitin-conjugating enzyme E2 variant 2)
- Ubqln1 (ubiquilin 1)
- Ubqln2 (ubiquilin 2)
- Usp13 (ubiquitin specific peptidase 13 (isopeptidase T-3))
- Usp5 (ubiquitin specific peptidase 5 (isopeptidase T))
- Vcp (valosin containing protein)
- Zer1 (zyg-11 related, cell cycle regulator)
- Zfand2a (zinc finger, AN1-type domain 2A)
- Zyg11b (zyg-ll family member B, cell cycle regulator)

GO term: positive regulation of proteasomal protein catabolic process
Any process that activates or increases the frequency, rate or extent of proteasomal protein catabolic process.
Identifier: GO:1901800
Synonyms: activation of proteasome-mediated protein catabolic process; activation of proteasome-mediated protein catabolism; positive regulation of proteasome-mediated protein catabolic process; positive regulation of proteasome-mediated protein catabolism; up regulation of proteasomal protein catabolic process; up regulation of proteasome-mediated protein catabolic process
Parent terms: is a positive regulation of protein catabolic process; is a regulation of proteasomal protein catabolic process
Regulates: positively regulates proteasomal protein catabolic process
Child terms with annotated genes: positive regulation of proteasomal ubiquitin-dependent protein catabolic process (82); positive regulation of ERAD pathway (17)
